Cell type: Gamma (PP) cells
Species: Mus musculus
Database: PanglaoDB
Organ: Pancreas
Germ layer: Endoderm

Canonical markers (25):
- Egr3 (early growth response 3)
- Abcc9 (ATP-binding cassette, sub-family C member 9)
- Slitrk6 (SLIT and NTRK-like family, member 6)
- Lmo3 (LIM domain only 3)
- Ptgfr (prostaglandin F receptor)
- Scgn (secretagogin, EF-hand calcium binding protein)
- Pxk (PX domain containing serine/threonine kinase)
- Aqp3 (aquaporin 3)
- Cartpt (CART prepropeptide)
- Fgb (fibrinogen beta chain)
- Sema3e (sema domain, immunoglobulin domain (Ig), short basic domain, secreted, (semaphorin) 3E)
- Isl1 (ISL1 transcription factor, LIM/homeodomain)
- Entpd2 (ectonucleoside triphosphate diphosphohydrolase 2)
- Apobec2 (apolipoprotein B mRNA editing enzyme, catalytic polypeptide 2)
- Sertm1 (serine rich and transmembrane domain containing 1)
- Cmtm8 (CKLF-like MARVEL transmembrane domain containing 8)
- Thsd7a (thrombospondin, type I, domain containing 7A)
- Pax6 (paired box 6)
- Fxyd2 (FXYD domain-containing ion transport regulator 2)
- Meis1 (Meis homeobox 1)
- Neurod1 (neurogenic differentiation 1)
- Etv1 (ets variant 1)
- Arx (aristaless related homeobox)
- Ppy (pancreatic polypeptide)
- Chn2 (chimerin 2)
